TFDP2 (transcription factor Dp-2)
Homo sapiens, RegNetwork

Targets (12):
- E2F1 (E2F transcription factor 1)
- RBL2 (RB transcriptional corepressor like 2)
- CCNE1 (cyclin E1)
- RB1 (RB transcriptional corepressor 1)
- YWHAE (tyrosine 3-monooxygenase/tryptophan 5-monooxygenase activation protein epsilon)
- E2F3 (E2F transcription factor 3)
- RBL1 (RB transcriptional corepressor like 1)
- E2F2 (E2F transcription factor 2)
- E2F6 (E2F transcription factor 6)
- E2F4 (E2F transcription factor 4)
- CCNE2 (cyclin E2)
- MYC (MYC proto-oncogene, bHLH transcription factor)
